OLIG1 (oligodendrocyte transcription factor 1)
Homo sapiens, ChEA3 tissue library, liver

Content: genes co-expressed with the factor in samples of this tissue

Co-expressed genes (300):
CLC MS4A3 NHLRC4 U91328.2 H4C1 RP11-457K10.2 RP11-253M7.3 RETN CSF2RB EPX SAMSN1 MPO H4C9 SERPINB10 CEACAM4 FPR2 PRTN3 UBE2NP1 CLEC6A CCRL2 H2BC15 DDX6P2 OSM NDUFAF4P4 RP1-261G23.4
PRG3 CTSG H4C11 IGLV3-4 SLC11A1 RP11-616L12.4 RP5-1119A7.11 AZU1 H2BC26 RP3-477O4.5 RP1-191J18.65 CEBPE RAB44 CA1 PGLYRP1 AC003002.4 SEPHS2P1 HSPE1P27 C2CD4B PNLIP ELANE NCF1 NCF1B OSCAR ZKSCAN7P1
TRAV38-1 RP13-926M18.1 ARPC3P2 DOK3 HNRNPA1P13 BPI SKA2P1 RASGRP4 NLRP3 DEFA1B H2BC6 LTF DEFA3 MMP9 C5AR1 KLF2 HK3 MMP25 DEFA1 DEFA4 AD000671.6 PRRT4 MLNR H3C6 RP11-181C21.4
PGAM1P11 GYPB OTUD1 BUB1 NCF4 IGHV3-72 LYL1 PRAM1 FCGR3B F8A2 HSPE1P8 CCL3L1 IGHV3-54 SPI1 LLNLF-173C4.2 ALOX12P1 RELT H2AC25 AC007899.3 H3C11 RPL7AP65 NRROS H4C2 H4C5 APOBR
FCAR NACAP2 EGR4 CSF3R AC006116.13 MEFV FPR1 H3C8 FOLR3 WAS RTL1 CH17-60O17.7 H2BC8 OR2B11 MXD1 RP11-392P7.1 GPR84 ABCB5 SLC38A9 MMP8 AL590762.11 IFIT1B FMNL1 IL1B MTCYBP22
LILRB2 BNIP3P16 RFESD IGHJ3P CTD-2290P7.1 RP11-1166P10.8 FCN1 HMGB2 RP11-10L12.2 FBXL14 PADI2 GPR132 H4C3 PRG2 RP11-551L14.7 MFHAS1 CFAP276 PNPT1P1 CCL3L3 CTD-2515H24.1 IGLV3-6 RP11-229P13.27 LILRB3 IGHG2 RPS7P12
IL1R2 CD83 SLC9B1 IGHV3-7 IGHA2 SIRPB1 ITGAM RP11-225N10.3 C10orf62 H2BC14 FAM86GP RPL34P6 NTNG2 SACK1A RP11-241J12.1 DHFRP1 H2BC18 C15orf40 H2BC10 PIP5K1B ADD2 H2BC7 FAM74A3 GNAT2 RP11-192H23.4
RGL4 FSCN1P1 AURKB CLEC4E AMY2A H2BC12L LAPTM5 HCK ITGAX CCDC134 ERFE NFAM1 RP11-203L2.3 WDR74 ENTR1P2 HNRNPKP1 KLHDC8A ANK1 TNF LMTK1 LRRC25 ALOX5 LDHAL6FP IRS2 IGHJ1
NCF1C MPRIPP1 RP11-432B6.3 IGHV3-71 GRK6 KCNH2 IGHJ2P DBP ICAM4 CFAP144P2 ANKLE1 C11orf21 HTRA2 GYPA AC006042.8 AC018755.18 IGHV3-76 FOSB CFAP77 H2BC27P GMIP RP11-345I18.4 HBD NFE2 TMCO2
IGHV3OR16-9 GPCPD1 ADGRE2 H3C13 GPR15 H3C1 RNF144A GHSR KIF15 SIGLEC5 FUT7 H1-3 SPTB VRK1 RNASE2 IGHV3-25 IGHJ3 AC104389.1 NCF2 PLK3 PRSS57 SOFU1 ASIC4 SPN BCL2A1
GYPC KLF1 TAL1 RHAG OR1I1 KBTBD8 P2RY13 KEL NCAPG LDB1 H2BC3 IGHD3-22 VSTM1 TAFA2 CTD-2207O23.3 CD46P1 E2F2 TNK2 HMGB3P27 ERMAP MRPL37P1 RP11-302M6.4 GPR27 RP11-832N8.1 EGR1
FAM117A UBAC1 UROS SLC43A2 GYPE RP11-767L7.1 CXCR1 STX11 H1-2 KCTD9P1 H1-4 HBA1 ZCCHC13 RP11-805F19.4 TMPPE RP11-642D6.1 E2F8 CR1L HBBP1 IGHEP1 CD36 NLRP12 CCDC88B H1-5 RP1-85D24.3
